# TOR signaling

Organism: Rattus norvegicus
Source: Gene Ontology annotations
Aspect: biological process
Evidence codes: IBA biological aspect of ancestor; IEA electronic annotation; ISO sequence orthology; ISS sequence or structural similarity

The series of molecular signals mediated by TOR (Target of rapamycin) proteins, members of the phosphoinositide (PI) 3-kinase related kinase (PIKK) family that act as serine/threonine kinases in response to nutrient availability or growth factors.

Genes annotated directly (13):
- Tiprl (TOR signaling pathway regulator): involved in, IBA
- Rps6kb1 (ribosomal protein S6 kinase B1): involved in, ISS; ISO
- Eva1a (eva-1 homolog A, regulator of programmed cell death): acts upstream of or within, ISO | involved in, IBA
- Eif4ebp1 (eukaryotic translation initiation factor 4E binding protein 1): involved in, ISS; ISO
- Eif4ebp2 (eukaryotic translation initiation factor 4E binding protein 2): acts upstream of or within, ISO | involved in, ISO
- Mlst8 (MTOR associated protein MLST8): involved in, IEA; IBA
- Rictor (RPTOR independent companion of MTOR, complex 2): involved in, IEA
- Csf2 (colony stimulating factor 2): acts upstream of positive effect, ISO
- Icmt (isoprenylcysteine carboxyl methyltransferase): acts upstream of or within, ISO
- Mtor (mechanistic target of rapamycin kinase): involved in, ISS; ISO
- Lipa (lipase A, lysosomal acid type): acts upstream of or within, ISO
- Igbp1 (immunoglobulin binding protein 1): involved in, IBA
- Ppdpf (pancreatic progenitor cell differentiation and proliferation factor): acts upstream of or within, ISO

Genes annotated directly: involved in, IEA; ISO (5):
- Rptor (regulatory associated protein of MTOR, complex 1)
- Rhebl1 (RHEB like 1)
- Larp1 (La ribonucleoprotein 1, translational regulator)
- Disc1 (DISC1 scaffold protein)
- Rps6kb2 (ribosomal protein S6 kinase B2)

Genes annotated directly: involved in, ISO (5):
- Gata3 (GATA binding protein 3)
- Cntnap2 (contactin associated protein 2)
- Ccdc88a (coiled-coil and HOOK domain protein 88A)
- Meak7 (MTOR associated protein MEAK7)
- Rps6 (ribosomal protein S6)

Further genes annotated to more specific terms (16):
- Card11 (caspase recruitment domain family, member 11)
- Sesn2 (sestrin 2)
- Gpr180 (G protein-coupled receptor 180)
- Prr5 (proline rich 5)
- Mapkap1 (MAPK associated protein 1)
- Pik3ca (phosphatidylinositol-4,5-bisphosphate 3-kinase, catalytic subunit alpha)
- Rps6ka3 (ribosomal protein S6 kinase A3)
- Mfsd8 (major facilitator superfamily domain containing 8)
- Sesn3 (sestrin 3)
- Rps6ka4 (ribosomal protein S6 kinase A4)
- Prr5l (proline rich 5 like)
- Rps6ka1 (ribosomal protein S6 kinase A1)
- Gusb (glucuronidase, beta)
- Pink1 (PTEN induced kinase 1)
- Rps6ka2 (ribosomal protein S6 kinase A2)
- Syap1 (synapse associated protein 1)

Identifier: GO:0031929
Synonyms: target of rapamycin signaling pathway; target of rapamycin signalling pathway; TOR signal transduction; TOR signaling pathway; TOR signalling pathway
Parent terms: is a intracellular signal transduction
Child terms with annotated genes: TORC1 signaling (15); TORC2 signaling (11)
